rRNA 3'-end processing
Pseudomonas aeruginosa PAO1, Gene Ontology annotations

Any process involved in forming the mature 3' end of an rRNA molecule.

Identifier: GO:0031125
Synonyms: rRNA 3' end processing
Parent terms: is a rRNA processing; is a RNA 3'-end processing
Child terms with annotated genes: exonucleolytic trimming to generate mature 3'-end of 5.8S rRNA from tricistronic rRNA transcript (SSU-rRNA, 5.8S rRNA, LSU-rRNA) (1)
Aspect: biological process
Evidence codes: IEA electronic annotation

Genes annotated directly (1):
- rph (ribonuclease PH): involved in, IEA

Further genes annotated to more specific terms (1):
PA1575
